Organism: Homo sapiens
Source: DSigDB
Evidence: approved drug, PubChem bioassay activity

Targets (26):
- CYP3A4 (cytochrome P450 family 3 subfamily A member 4): Potency 19.9526 uM
- PRMT1 (protein arginine methyltransferase 1)
- PLK1 (polo like kinase 1): Potency 29.9349 uM
- MPI (mannose phosphate isomerase)
- MAPT (microtubule associated protein tau): Potency 1.4125 uM; Potency 1.9953 uM; Potency 3.5481 uM; Potency 4.4668 uM
- GAPDH (glyceraldehyde-3-phosphate dehydrogenase)
- THRB (thyroid hormone receptor beta): Potency 14.1254 uM
- POLI (DNA polymerase iota): Potency 10.0 uM
- DLD (dihydrolipoamide dehydrogenase)
- PDE3B (phosphodiesterase 3B): IC50 16.0 uM
- VDR (vitamin D receptor): Potency 19.9526 uM
- PDE3A (phosphodiesterase 3A): IC50 16.0 uM
- PLIN1 (perilipin 1)
- CYP1A2 (cytochrome P450 family 1 subfamily A member 2)
- TDP1 (tyrosyl-DNA phosphodiesterase 1): Potency 16.3601 uM
- PIP4K2A (phosphatidylinositol-5-phosphate 4-kinase type 2 alpha)
- PLIN5 (perilipin 5)
- ABHD5 (abhydrolase domain containing 5, lysophosphatidic acid acyltransferase)
- CYP2C19 (cytochrome P450 family 2 subfamily C member 19): Potency 5.0119 uM
- S100A4 (S100 calcium binding protein A4)
- ALDH1A1 (aldehyde dehydrogenase 1 family member A1): Potency 11.2202 uM
- GSTO1 (glutathione S-transferase omega 1)
- VCP (valosin containing protein)
- USP1 (ubiquitin specific peptidase 1): Potency 39.8107 uM
- ALOX15 (arachidonate 15-lipoxygenase): Potency 12.5893 uM
- HIF1A (hypoxia inducible factor 1 subunit alpha): Potency 3.9811 uM

Compound: Amrinone
